Organism: Homo sapiens
Source: Harmonizome dataset CTD Gene-Disease Associations
Set type: disease
Association: gene-disease associations by manual literature curation
Measurement: association by literature curation

Genes (14):
SOD2, MUTYH, AKT1, MCC, CYP26A1, PTGS2, GREM1, APC, FMO3, PTGS1, PLA2G4A, CCL5, BAK1, MAPK3

Set: Adenomatous Polyposis Coli
Link: http://ctdbase.org/detail.go?type=disease&acc=MESH:D011125
